jump response
Mus musculus, Gene Ontology annotations

The sudden, usually upward, movement off the ground or other surface through sudden muscular effort in the legs, following exposure to an external stimulus.

Identifier: GO:0007630
Parent terms: is a adult locomotory behavior
Aspect: biological process
Evidence codes: IEA electronic annotation; ISO sequence orthology; ISS sequence or structural similarity

Genes annotated directly (1):
- Nlgn2 (neuroligin 2): involved in, ISS; ISO; IEA
